MYO1B (Homo sapiens): relations recorded in curated interaction databases

MYO1B interacts with AATF (BioGRID) [PMID 31363146]; ABRA (BioGRID) [PMID 33961781]; ACE2 (BioGRID) [PMID 34709727]; ACTB (IntAct/BioGRID) [PMID 26496610, 33961781]; ACTC1 (BioGRID) [PMID 30890647]; ACTN4 (BioGRID) [PMID 35271311]; AGR2 (BioGRID) [PMID 30575818]; AHCY (IntAct) [PMID 28877994]; AKT3 (IntAct/BioGRID) [PMID 30833792]; ANLN (IntAct/BioGRID) [PMID 26496610, 31586073]; AR (BioGRID) [PMID 32814769]; ARNT (BioGRID) [PMID 27684187]; ATP1A1 (BioGRID) [PMID 35681168]; ATP6V1A (IntAct) [PMID 21674799]; ATP6V1B1 (BioGRID) [PMID 21674799]; AURKB (BioGRID) [PMID 31586073]; AVIL (IntAct/BioGRID) [PMID 28514442, 33961781]; BAP1 (BioGRID) [PMID 35446349]; BCL7A (IntAct/BioGRID) [PMID 28514442]; BCL7C (IntAct/BioGRID) [PMID 28514442]; BIRC3 (BioGRID) [PMID 30948266]; BRF2 (IntAct/BioGRID) [PMID 17353931]; BSG (BioGRID) [PMID 34709727]; BTF3 (BioGRID) [PMID 33644029]; C11orf52 (BioGRID) [PMID 34079125].
MYO1B interacts with C9orf78 (BioGRID) [PMID 35241646]; CADM2 (IntAct/BioGRID) [PMID 30021884]; CALD1 (BioGRID) [PMID 35271311]; CALM1 (IntAct/BioGRID) [PMID 30021884, 35271311]; CALM2 (IntAct/BioGRID) [PMID 30021884, 35271311]; CALM3 (IntAct/BioGRID) [PMID 30021884, 35271311]; CAMK2B (BioGRID) [PMID 36736316]; CAMK2D (BioGRID) [PMID 36736316]; CAMK2G (BioGRID) [PMID 36736316]; CANX (IntAct/BioGRID) [PMID 29568061]; CAPZA2 (IntAct/BioGRID) [PMID 26496610]; CAPZB (BioGRID) [PMID 35271311]; CAT (IntAct/BioGRID) [PMID 29568061]; CCDC6 (BioGRID) [PMID 35384245]; CCDC8 (BioGRID) [PMID 24711643]; CCNF (BioGRID) [PMID 36114006]; CDC25C (IntAct/BioGRID) [PMID 28330616]; CDH1 (BioGRID) [PMID 25468996]; CDH5 (IntAct/BioGRID) [PMID 28514442]; CDK2 (IntAct/BioGRID) [PMID 26496610]; CDK5RAP2 (IntAct) [PMID 35709258]; CDKL2 (IntAct/BioGRID) [PMID 32707033]; CEP63 (IntAct) [PMID 35709258]; CFTR (IntAct/BioGRID) [PMID 26618866, 29924966, 36012204]; CHD3 (BioGRID) [PMID 28977666].
MYO1B interacts with CHEK2 (IntAct/BioGRID) [PMID 34591612]; CHMP2A (BioGRID) [PMID 35271311]; CHMP4B (BioGRID) [PMID 31586073]; CIAO1 (IntAct) [PMID 17353931]; CIT (BioGRID) [PMID 31586073]; CLEC16A (BioGRID) [PMID 36538041]; CLEC4D (BioGRID) [PMID 34709727]; CLEC4E (BioGRID) [PMID 34709727]; CLUAP1 (BioGRID) [PMID 29615496]; COPG1 (BioGRID) [PMID 35271311]; COPS5 (BioGRID) [PMID 31950832]; COX4I1 (IntAct/BioGRID) [PMID 29568061]; CSAG2 (IntAct) [PMID 32761762]; CSAG3 (IntAct) [PMID 32761762]; CSNK2A1 (IntAct/BioGRID) [PMID 25852190]; CTBP1 (IntAct) [PMID 31041561]; CTNNB1 (BioGRID) [PMID 27684187]; CTSB (BioGRID) [PMID 34709727]; CTSL (BioGRID) [PMID 34709727]; CTSS (BioGRID) [PMID 34709727]; CTTN (IntAct/BioGRID) [PMID 28877994, 35271311]; CUL1 (IntAct/BioGRID) [PMID 21145461]; CUL3 (BioGRID) [PMID 35563538]; CUL7 (BioGRID) [PMID 24711643]; CYLD (BioGRID) [PMID 27591049].
MYO1B interacts with DAPK1 (IntAct/BioGRID) [PMID 25852190, 32707033]; DBN1 (IntAct/BioGRID) [PMID 26496610]; DDX24 (BioGRID) [PMID 35864588]; DDX39B (BioGRID) [PMID 27684187]; DIABLO (BioGRID) [PMID 35941108]; DKK3 (IntAct/BioGRID) [PMID 28514442]; DLST (IntAct/BioGRID) [PMID 29128334]; DOT1L (BioGRID) [PMID 35850772]; DPP4 (BioGRID) [PMID 34709727]; DUSP21 (IntAct/BioGRID) [PMID 28330616]; DUSP4 (IntAct/BioGRID) [PMID 31980649]; DUSP7 (IntAct/BioGRID) [PMID 28330616]; E2F3 (IntAct) [PMID 22157815]; ECD (BioGRID) [PMID 35271311]; ECPAS (BioGRID) [PMID 20682791]; ECT2 (BioGRID) [PMID 31586073]; EEF1AKMT3 (BioGRID) [PMID 33961781]; EGFR (BioGRID) [PMID 24797263]; EGLN3 (BioGRID) [PMID 26972000]; EIF4A2 (IntAct/BioGRID) [PMID 17353931]; EPB41L4A (BioGRID) [PMID 34079125]; EPHA1 (IntAct/BioGRID) [PMID 35384245]; EPHA2 (IntAct/BioGRID) [PMID 35384245]; EPHA4 (IntAct/BioGRID) [PMID 35384245]; EPHA7 (IntAct/BioGRID) [PMID 35384245].
MYO1B interacts with ESR1 (IntAct/BioGRID) [PMID 21182205]; EZH2 (BioGRID) [PMID 36517590]; EZR (IntAct/BioGRID) [PMID 29568061, 34079125]; FBP1 (BioGRID) [PMID 32041737]; FBXO25 (BioGRID) [PMID 20473970]; FBXO30 (BioGRID) [PMID 33961781]; FBXW7 (BioGRID) [PMID 33658012]; FGD5 (BioGRID) [PMID 33762435]; FGF11 (BioGRID) [PMID 28027390]; FGFR3 (IntAct/BioGRID) [PMID 35384245]; FLNA (IntAct/BioGRID) [PMID 26496610]; FLOT1 (BioGRID) [PMID 34079125]; FLT1 (IntAct/BioGRID) [PMID 35384245]; FOS (IntAct/BioGRID) [PMID 35140242]; FOXL1 (IntAct/BioGRID) [PMID 35140242]; FURIN (BioGRID) [PMID 34709727]; GAMT (BioGRID) [PMID 33961781]; GLDC (BioGRID) [PMID 34244482]; GOLGA2 (IntAct/BioGRID) [PMID 29568061]; GRB2 (IntAct) [PMID 12577067]; GRWD1 (BioGRID) [PMID 29991511]; GSK3B (IntAct/BioGRID) [PMID 30711629, 32707033]; H1-3 (BioGRID) [PMID 33961781]; HACD1 (IntAct/BioGRID) [PMID 28330616]; HASPIN (IntAct/BioGRID) [PMID 32707033].
MYO1B interacts with HDAC6 (BioGRID) [PMID 35676659]; HIF1A (BioGRID) [PMID 27320910]; HIF1AN (BioGRID) [PMID 26972000]; HRAS (IntAct) [PMID 30194290]; HSP90B1 (IntAct/BioGRID) [PMID 30021884]; HSPA5 (BioGRID) [PMID 36042349]; IFITM1 (BioGRID) [PMID 34709727]; IFITM3 (BioGRID) [PMID 34709727]; ILKAP (IntAct/BioGRID) [PMID 28330616]; INS (BioGRID) [PMID 32457219]; INSRR (IntAct/BioGRID) [PMID 35384245]; IQGAP1 (IntAct/BioGRID) [PMID 26496610]; ISG15 (BioGRID) [PMID 33024031]; KIF14 (BioGRID) [PMID 31586073]; KIF20A (BioGRID) [PMID 31586073]; KIF23 (BioGRID) [PMID 31586073]; KRAS (IntAct/BioGRID) [PMID 30194290]; L1TD1 (IntAct) [PMID 25702638]; LARP7 (BioGRID) [PMID 26725010]; LATS1 (BioGRID) [PMID 35941108]; LCK (BioGRID) [PMID 34079125]; LIMA1 (IntAct/BioGRID) [PMID 26496610]; LOXL2 (BioGRID) [PMID 31409639]; LRRC31 (BioGRID) [PMID 33005030]; LRRK2 (IntAct/BioGRID) [PMID 20876399, 24725412, 31046837].
MYO1B interacts with LSP1 (IntAct/BioGRID) [PMID 28514442]; LYN (BioGRID) [PMID 34079125]; MANF (BioGRID) [PMID 33961781]; MAP1LC3A (IntAct) [PMID 20562859]; MAP1LC3B (BioGRID) [PMID 33545068]; MAP3K3 (IntAct) [PMID 14743216]; MAPK6 (IntAct) [PMID 29426014]; MAPT (IntAct) [PMID 35063084]; MARCKS (BioGRID) [PMID 34079125]; MBNL1 (BioGRID) [PMID 33961781]; MECOM (BioGRID) [PMID 30462309]; MEN1 (BioGRID) [PMID 35850772]; MGST3 (IntAct/BioGRID) [PMID 29568061]; MOB4 (BioGRID) [PMID 37536630]; MOSPD2 (IntAct) [PMID 29858488]; MYC (IntAct/BioGRID) [PMID 17353931, 29467282, 35013218, 36424410]; MYCN (BioGRID) [PMID 35013218]; MYH9 (IntAct/BioGRID) [PMID 26496610]; MYLK2 (IntAct/BioGRID) [PMID 32707033]; MYO18A (IntAct/BioGRID) [PMID 26496610]; MYO19 (IntAct/BioGRID) [PMID 26496610]; MYO1C (IntAct/BioGRID) [PMID 26496610, 35271311]; MYO5C (IntAct/BioGRID) [PMID 26496610]; NAA40 (BioGRID) [PMID 33916271]; NAP1L1 (BioGRID) [PMID 35271311].
MYO1B interacts with NAPA (IntAct) [PMID 28877994]; NAPG (IntAct) [PMID 28877994]; NEXN (IntAct/BioGRID) [PMID 28514442, 33961781]; NPC1 (BioGRID) [PMID 33144569]; NRAS (IntAct) [PMID 30194290]; NTRK1 (IntAct/BioGRID) [PMID 25921289, 35384245]; NTRK3 (IntAct/BioGRID) [PMID 35384245]; NUDCD2 (BioGRID) [PMID 32665550]; OCLN (BioGRID) [PMID 34079125]; OCRL (IntAct) [PMID 25107275]; PAN2 (BioGRID) [PMID 23398456]; PARD3 (BioGRID) [PMID 34079125]; PCM1 (BioGRID) [PMID 35384245]; PDGFRA (IntAct/BioGRID) [PMID 35384245]; PDHA1 (IntAct/BioGRID) [PMID 29128334]; PDLIM7 (IntAct/BioGRID) [PMID 26496610]; PDS5A (BioGRID) [PMID 31010829]; PHGDH (IntAct) [PMID 28877994]; PIK3CA (IntAct/BioGRID) [PMID 27684187, 34591642]; PIM3 (IntAct/BioGRID) [PMID 32707033]; PINK1 (BioGRID) [PMID 31300519]; PKHD1 (BioGRID) [PMID 34079125]; PLEKHA4 (BioGRID) [PMID 31091453]; PLEKHA7 (IntAct) [PMID 28877994]; POC5 (IntAct) [PMID 35709258].
MYO1B interacts with POGZ (IntAct/BioGRID) [PMID 32296183]; PPP1CB (IntAct/BioGRID) [PMID 26496610]; PPP1CC (IntAct/BioGRID) [PMID 26496610, 30344098]; PPP1R3C (IntAct/BioGRID) [PMID 28330616]; PRDM16 (BioGRID) [PMID 30462309]; PRKD1 (IntAct/BioGRID) [PMID 31980649]; PRKN (BioGRID) [PMID 35256949]; PSMA1 (IntAct/BioGRID) [PMID 29568061]; PTEN (BioGRID) [PMID 26561776]; PTP4A3 (IntAct) [PMID 17353931]; RAC2 (BioGRID) [PMID 31871319]; RAD18 (BioGRID) [PMID 27377895]; RAF1 (BioGRID) [PMID 36244648]; RBM25 (BioGRID) [PMID 33961781]; RDX (BioGRID) [PMID 34079125]; RET (BioGRID) [PMID 35384245]; RFFL (BioGRID) [PMID 30659120]; RHOD (BioGRID) [PMID 31871319]; RHOV (BioGRID) [PMID 31871319]; RIPK3 (IntAct) [PMID 14743216]; RNF38 (BioGRID) [PMID 35568845]; RNF6 (BioGRID) [PMID 27684187]; ROR2 (IntAct/BioGRID) [PMID 35384245]; RPA1 (BioGRID) [PMID 24332808]; RPA2 (BioGRID) [PMID 24332808].
MYO1B interacts with RPA3 (BioGRID) [PMID 24332808]; RPN1 (IntAct) [PMID 28877994]; RPN2 (BioGRID) [PMID 36168628]; RPRD1B (IntAct) [PMID 28877994]; RPSA (IntAct) [PMID 28877994]; RRBP1 (IntAct) [PMID 28877994]; RSPRY1 (IntAct) [PMID 28877994]; RUFY1 (BioGRID) [PMID 36282215]; SAFB (IntAct) [PMID 28877994]; SDC4 (IntAct) [PMID 28877994]; SEC13 (IntAct) [PMID 28877994]; SEC23A (IntAct) [PMID 28877994]; SEC23B (IntAct) [PMID 28877994]; SEC24C (IntAct) [PMID 28877994]; SEH1L (IntAct) [PMID 28877994]; SEMA7A (IntAct) [PMID 28877994]; SEPHS1 (IntAct) [PMID 28877994]; SEPTIN2 (IntAct) [PMID 28877994]; SEPTIN7 (IntAct) [PMID 28877994]; SEPTIN9 (BioGRID) [PMID 30975701]; SERPINH1 (IntAct) [PMID 28877994]; SET (IntAct) [PMID 28877994]; SETD1A (IntAct) [PMID 28877994]; SF1 (IntAct) [PMID 28877994]; SFPQ (IntAct) [PMID 28877994].
MYO1B interacts with SGF29 (IntAct) [PMID 28877994]; SGTA (IntAct) [PMID 28877994]; SH3BGRL (IntAct/BioGRID) [PMID 31980649]; SH3GL1 (IntAct) [PMID 28877994]; SH3KBP1 (IntAct) [PMID 28877994]; SHKBP1 (IntAct) [PMID 28877994]; SIPA1L3 (IntAct) [PMID 28877994]; SIRT7 (BioGRID) [PMID 22586326]; SLBP (IntAct) [PMID 28877994]; SLC16A11 (IntAct) [PMID 28666119]; SMN1 (IntAct) [PMID 28877994]; SMN2 (IntAct) [PMID 28877994]; SMTN (IntAct) [PMID 28877994]; SNCA (BioGRID) [PMID 36634849]; SNRNP70 (IntAct) [PMID 28877994]; SNW1 (IntAct) [PMID 28877994]; SNX9 (IntAct) [PMID 28877994]; SORBS1 (IntAct) [PMID 28877994]; SORBS2 (IntAct) [PMID 28877994]; SOX2 (BioGRID) [PMID 21280222]; SOX4 (BioGRID) [PMID 33961781]; SP1 (BioGRID) [PMID 22266860]; SPHK1 (IntAct) [PMID 25216046]; SPINT1 (IntAct) [PMID 28877994]; SPTAN1 (IntAct) [PMID 28877994].
MYO1B interacts with SPTBN1 (IntAct) [PMID 28877994]; SQSTM1 (IntAct/BioGRID) [PMID 28877994, 30581152]; SRC (IntAct) [PMID 28877994]; SRPK2 (IntAct/BioGRID) [PMID 32707033]; SRPK3 (IntAct/BioGRID) [PMID 32707033]; SRRM2 (IntAct) [PMID 28877994]; SRRT (IntAct) [PMID 28877994]; SSR1 (IntAct) [PMID 28877994]; STAT1 (IntAct/BioGRID) [PMID 35140242]; STOML2 (IntAct) [PMID 28877994]; STON2 (IntAct) [PMID 28877994]; STX6 (BioGRID) [PMID 34079125]; STYK1 (IntAct/BioGRID) [PMID 35384245]; STYXL1 (IntAct/BioGRID) [PMID 27880917]; SUOX (IntAct/BioGRID) [PMID 32296183]; SYNPO (IntAct/BioGRID) [PMID 26496610]; TBCK (IntAct/BioGRID) [PMID 32707033]; TCF3 (BioGRID) [PMID 22354994]; TFCP2 (BioGRID) [PMID 31501420]; TMEM106B (BioGRID) [PMID 33545068]; TMEM192 (BioGRID) [PMID 35271311]; TMOD1 (BioGRID) [PMID 33961781]; TMPO (BioGRID) [PMID 28902428]; TMPRSS2 (BioGRID) [PMID 34709727]; TNF (BioGRID) [PMID 27545878].
MYO1B interacts with TNIP1 (BioGRID) [PMID 36898370]; TNNC1 (BioGRID) [PMID 33961781]; TOP3B (BioGRID) [PMID 34709727]; TRIM31 (BioGRID) [PMID 34650049]; TRIM37 (BioGRID) [PMID 33194618]; TRIM67 (BioGRID) [PMID 36215168]; TSC22D1 (IntAct) [PMID 17353931]; TUBA1A (IntAct) [PMID 27291054]; TUBB3 (IntAct) [PMID 27291054]; TXN2 (BioGRID) [PMID 33961781]; UBE2O (BioGRID) [PMID 36273042]; UCHL1 (BioGRID) [PMID 32120844]; UFL1 (BioGRID) [PMID 32807901]; USP11 (BioGRID) [PMID 33567341]; USP14 (BioGRID) [PMID 30425250]; USP22 (BioGRID) [PMID 35449157]; USP7 (BioGRID) [PMID 36243803]; VIRMA (BioGRID) [PMID 29507755]; YAP1 (BioGRID) [PMID 31501420]; ZBTB18 (IntAct) [PMID 35800763]; ZDHHC5 (IntAct) [PMID 31402609]; ZFPL1 (BioGRID) [PMID 34079125]; ZIC3 (IntAct/BioGRID) [PMID 35140242]; ZMPSTE24 (BioGRID) [PMID 33961781]; ZNF746 (BioGRID) [PMID 25315684].
MYO1B interacts with ZRANB1 (BioGRID) [PMID 35944360]; ZYX (BioGRID) [PMID 34079125].